# response to interleukin-17

Organism: Canis lupus familiaris
Source: Gene Ontology annotations
Aspect: biological process
Evidence codes: IEA electronic annotation

Any process that results in a change in state or activity of a cell or an organism (in terms of movement, secretion, enzyme production, gene expression, etc.) as a result of an interleukin-17 stimulus.

Genes annotated directly (1):
- SHANK3 (SH3 and multiple ankyrin repeat domains 3): involved in, IEA

Further genes annotated to more specific terms (14):
CXCL10, IKBKE, IL17RA, IL17RB, IL17RD, IL17RE, IL17REL, NFKBIZ, NOTCH1, SOCS3, TRAF2, TRAF3IP2, TRAF5, USP25

Identifier: GO:0097396
Synonyms: response to IL-17
Parent terms: is a response to cytokine
Child terms with annotated genes: cellular response to interleukin-17 (14)
